Disease: Vascular insufficiency of intestine
Species: Homo sapiens
Database: DisGeNET, all sources
UMLS: C2004435
Class: Disease or Syndrome

Score 0.1 to 0.3 (3):
ADM, CFH, NPY

Score below 0.1, mostly text-mined (65):
IL6, CIRBP, IL10, TLR4, TNF, XIAP, APOH, AQP4, CASP3, CD59, CTNNB1, DPP4, ACSL4, GABPA, GCG, GLP1R, GOT2, GTF2H1, HGF, IL1RN, MB, MYD88, NFE2L2, NOS3, PALM,
ABCB1, MAPK8, PTGS2, PTX3, RAG1, RELA, SLC2A1, SLC5A1, SYT1, TAGLN, TGFB1, THBD, UBE2I, SUMO1, UQCRFS1, SOCS1, RIPK1, NR1I2, SQSTM1, SOCS3, XPR1, NR1I3, KHDRBS1, RALBP1, ATG4B,
USP22, SIRT1, NUP62, NGDN, NOX4, DCTN4, GORASP1, WNK1, RHBDF2, EHMT1, NLRP3, ZGLP1, MIR665, MIR874, OCLN
